# Mast cells

Organism: Mus musculus
Source: PanglaoDB
Organ: Immune system
Germ layer: Mesoderm

Canonical markers (142):
Cma1, Zfp521, Mt2, Tpsg1, Tph1, Ddc, Pcp4l1, Grik2, Meis2, Ids, Ccr5, Tpsb2, Zdhhc13, Tpsab1, Hs6st2, Plau, Gpm6a, Hs2st1, Maob, Osbpl8, Hs3st1, Mrgpra4, Or8b1d, Slc29a1, Lrrc66,
Rab27b, Mlph, Adamts9, Rgs13, Enpp3, A4galt, Il2ra, Kcne3, Hpgds, Or8b3b, Lima1, Mrgprx2, Lsamp, Stk32b, Il1rl1, Cpa3, Ednra, Bmpr2, Cxcr2, Mitf, Ccl2, Slc6a4, Cobl, Cdh9, Acer3,
Copz2, Ccl7, Trank1, Ndst2, Csf2rb, Rapgef2, Ror1, Il17a, St6galnac3, Ltc4s, Creb3l1, Hspa13, Esyt3, Zfp9, Hsd11b1, Optn, Dnm3, Nceh1, Slc31a2, Chst1, Lratd1, Fcer1a, Ccr3, Armcx3, Pde1c,
Dync2i1, Bbs10, Vwa5a, Or8b52, Gnai1, Crh, Mrgprx1, Hdc, Hs3st3a1, Rnf180, Dclk3, Pcbd1, Mrgprb2, Slc4a4, Kit, Serpinb1a, Dusp1, C2, Ccdc141, Pcdh7, Gask1b, Cd55, Rbfox1, Mfge8, Smpx,
Krt4, Socs2, Cdc42bpa, Spred1, Milr1, Mcpt4, Gpr34, Slc7a5, Cd274, Sgce, Dapp1, Slc45a3, Mrgprb1, Rnf128, Gp1ba, Cd200r3, Cxcr4, Mcemp1, Eno2, Papss2, Ctsg, Kdelr3, Niban2, Ca13, Unc13b,
Smarca1, Mcpt9, Stard13, Atl2, Neo1, Cma2, Ache, Oaf, Mcpt2, Enah, Tcf7l1, Tiam2, Ext1, Or8b53, Adora3, Dgki, Gnaz

Other markers (18):
- Atp8b5 (ATPase, class I, type 8B, member 5)
- Btk (Bruton agammaglobulinemia tyrosine kinase)
- Cfd (complement factor D)
- Cfp (complement factor properdin)
- Cpa1 (carboxypeptidase A1, pancreatic)
- Csf2rb2 (colony stimulating factor 2 receptor, beta 2, low-affinity (granulocyte-macrophage))
- Csrnp1 (cysteine-serine-rich nuclear protein 1)
- Cyp11a1 (cytochrome P450, family 11, subfamily a, polypeptide 1)
- Hnmt (histamine N-methyltransferase)
- Il4 (interleukin 4)
- Lilrb4b (leukocyte immunoglobulin-like receptor, subfamily B, member 4B)
- Mgst2 (microsomal glutathione S-transferase 2)
- Ms4a2 (membrane-spanning 4-domains, subfamily A, member 2)
- Plek (pleckstrin)
- Ptgds (prostaglandin D2 synthase (brain))
- Rgs1 (regulator of G-protein signaling 1)
- Sla (src-like adaptor)
- Socs1 (suppressor of cytokine signaling 1)
